Structure: lung epithelium (part 2 of 2)
Species: Mus musculus
Database: Alliance of Genome Resources curated wild-type expression
Identifier: EMAPA:32860
Parent terms: is a respiratory system epithelium; part of lung
Child terms with annotated genes: left lung epithelium (51); right lung epithelium (49); bronchiole epithelium (146); lobar bronchus epithelium (101); alveolus epithelium (68); lung rudiment epithelium (11)
Aspect: anatomical structure

Genes expressed here, continued:
- Limk1: (TS21, immunohistochemistry) PMID:21167960; (TS24, immunohistochemistry) PMID:21167960; 2 more
- Limk2: (TS28, immunohistochemistry) PMID:16399995
- Lin28a: (TS17, immunohistochemistry) PMID:14643679; (TS23, immunohistochemistry) PMID:14643679
- Lmcd1: (TS26, RNA in situ) PMID:16199866; (TS20, RNA in situ) PMID:16199866; 3 more
- Lmna: (TS28, immunohistochemistry) PMID:2680424; (TS27, immunohistochemistry) PMID:2680424
- Lmo7 (LIM domain only 7): (TS19, RNA in situ) PMID:15556938
- Lpcat1: (TS26, RNA in situ) PMID:16864775; (TS21, RNA in situ) PMID:16864775; 1 more
- Lpl: (TS27, RNA in situ) PMID:21059267; (TS26, RNA in situ) PMID:21059267; 2 more
- Lrpap1: (TS19, RNA in situ) PMID:15556938
- Lrrc23 (leucine rich repeat containing 23): (TS24, RNA in situ) PMID:27914912; (TS26, RNA in situ) PMID:27914912; 1 more
- Lrrc51: (TS26, RNA in situ) PMID:27914912; (TS24, RNA in situ) PMID:27914912; 1 more
- Lsr: (TS28, immunohistochemistry) PMID:25753034
- Ltbp1: (TS17, immunohistochemistry) PMID:9931372
- Ltbp3: (TS21, RNA in situ) PMID:7730318; (TS24, RNA in situ) PMID:7730318
- Maml1: (TS22, RNA in situ) PMID:15019995
- Map2k7: (TS26, RNA in situ) PMID:9405446; (TS22, RNA in situ) PMID:9405446
- Map3k7: (TS23, immunohistochemistry) PMID:12711537
- Mapk1: (TS20, immunohistochemistry) PMID:33946098
- Mapk11: (TS19, RNA in situ) PMID:18177852
- Mapk14: (TS19, RNA in situ) PMID:18177852; (TS21, RNA in situ) PMID:18177852
- Mapk3: (TS20, immunohistochemistry) PMID:33946098
- Mast2 (microtubule associated serine/threonine kinase 2): (TS24, RNA in situ) PMID:15226823
- Matr3: (TS27, immunohistochemistry) PMID:25574029
- Mc2r: (TS25, RNA in situ) PMID:21050473
- Mcidas: (TS26, RNA in situ) PMID:26882546
- Mcrip1: (TS26, immunohistochemistry) PMID:31240265; (TS25, immunohistochemistry) PMID:31240265
- Mdk: (TS22, immunohistochemistry) PMID:7867507; (TS21, RNA in situ) PMID:1689730; 4 more
- Met: (TS21, RNA in situ) PMID:8408200
- Mfsd2a (MFSD2 lysolipid transporter A, lysophospholipid): (TS20, RNA in situ) PMID:28705898
- Mia (MIA SH3 domain containing): (TS24, RNA in situ) PMID:18342301; (TS20, RNA in situ) PMID:18342301; 7 more
- Mir142: (TS26, RNA in situ) PMID:26327117; (TS20, RT-PCR) PMID:24553287
- Mir17: (TS20, RNA in situ) PMID:17765889; (TS20, RNA in situ) PMID:19559694; 1 more
- Mir19b-1: (TS19, RNA in situ) PMID:17765889
- Mir19b-2: (TS19, RNA in situ) PMID:17765889
- Mir200b (microRNA 200b): (TS21, RNA in situ) PMID:24627491
- Mir20a: (TS20, RNA in situ) PMID:27471470; (TS19, RNA in situ) PMID:17765889
- Mir20b: (TS19, RNA in situ) PMID:17765889
- Mki67: (TS22, immunohistochemistry) PMID:32317081; (TS24, immunohistochemistry) PMID:32317081
- Mks1 (MKS transition zone complex subunit 1): (TS23, RNA in situ) PMID:16415886
- Mlf1: (TS26, RNA in situ) PMID:27914912; (TS24, RNA in situ) PMID:27914912; 1 more
- Mmp9: (TS23, RNA in situ) PMID:8563023
- Mrtfa: (TS23, RNA in situ) PMID:12397177
- Mrtfb: (TS23, RNA in situ) PMID:12397177; (TS21, RNA in situ) PMID:12397177
- Mt1 (metallothionein 1): (TS22, RNA in situ) PMID:27914912; (TS26, RNA in situ) PMID:27914912; 1 more
- Mt2: (TS26, RNA in situ) PMID:27914912; (TS24, RNA in situ) PMID:27914912; 1 more
- Muc5ac: (TS24, immunohistochemistry) PMID:31242448
- Muc5b: (TS20, knock-in reporter) PMID:28294161; (TS20, immunohistochemistry) PMID:28294161
- Mycn: (TS19, RNA in situ) PMID:10381566; (TS20, RNA in situ) PMID:8404543; 4 more
- Myh10: (TS22, immunohistochemistry) PMID:21246661
- Myh7: (TS19, RNA in situ) PMID:15556938
- Napsa: (TS24, RNA in situ) PMID:11575428; (TS23, RNA in situ) PMID:11575428
- Nasp (nuclear autoantigenic sperm protein (histone-binding)): (TS20, RNA in situ) PMID:28705898
- Ndrg1: (TS19, RNA in situ) PMID:10381566; (TS20, RNA in situ) PMID:10381566
- Nectin2 (nectin cell adhesion molecule 2): (TS21, immunohistochemistry) PMID:12799182
- Nedd1 (neural precursor cell expressed, developmentally down-regulated gene 1): (TS23, immunohistochemistry) PMID:18239929
- Nedd4: (TS22, immunohistochemistry) PMID:11042109
- Neo1: (TS19, RNA in situ) PMID:9441666; (TS26, RNA in situ) PMID:9441666; 1 more
- Neurl1a: (TS21, RNA in situ) PMID:11997106
- Neurl3: (TS21, RNA in situ) PMID:25904058
- Nfatc3: (TS23, immunohistochemistry) PMID:15173172; (TS26, immunohistochemistry) PMID:19233265
- Nfib: (TS22, RNA in situ) PMID:11850179; (TS24, RNA in situ) PMID:11850179
- Nkain1: (TS20, RNA in situ) PMID:28705898
- Nkx2-1: (TS28, RNA in situ) PMID:24939938; (TS26, immunohistochemistry) PMID:16691571; 34 more
- Nkx2-9: (TS19, knock-in reporter) PMID:17079460; (TS20, knock-in reporter) PMID:17079460
- Nmbr: (TS24, RNA in situ) PMID:12959933; (TS22, RNA in situ) PMID:12959933
- Nme5: (TS24, RNA in situ) PMID:27914912; (TS22, RNA in situ) PMID:27914912; 1 more
- Npnt: (TS25, immunohistochemistry) PMID:11470831
- Npr3: (TS19, RNA in situ) PMID:15328023
- Nr3c1: (TS21, immunohistochemistry) PMID:8726224; (TS25, RNA in situ) PMID:21050473
- Nrp1: (TS20, immunohistochemistry) PMID:11025205; (TS23, RNA in situ) PMID:11442635; 1 more
- Nsd2: (TS21, RNA in situ) PMID:9618163; (TS17, RNA in situ) PMID:9618163
- Ntn1: (TS22, RNA in situ) PMID:40578544; (TS20, immunohistochemistry) PMID:12799072; 5 more
- Nubp1: (TS19, RNA in situ) PMID:23028652
- Nubp2: (TS19, RNA in situ) PMID:23028652
- Numa1: (TS22, immunohistochemistry) PMID:21246661; (TS22, western) PMID:21246661
- Numb: (TS22, western) PMID:21246661; (TS24, immunohistochemistry) PMID:23028652; 1 more
- Nup210: (TS22, immunohistochemistry) PMID:14697343; (TS21, RNA in situ) PMID:10469352
- Pam16: (TS20, immunohistochemistry) PMID:12704206
- Pard3: (TS22, RNA in situ) PMID:12203721; (TS22, immunohistochemistry) PMID:21246661; 2 more
- Pard6a: (TS22, immunohistochemistry) PMID:21246661
- Pard6b: (TS22, immunohistochemistry) PMID:23466739
- Pbk: (TS20, RNA in situ) PMID:28705898
- Pbx3: (TS23, RNA in situ) PMID:16434237
- Pcbp4: (TS20, RNA in situ) PMID:28705898
- Pcna: (TS26, immunohistochemistry) PMID:35682694; (TS26, immunohistochemistry) PMID:16830225; 6 more
- Pcnt: (TS21, immunohistochemistry) PMID:16534625; (TS22, immunohistochemistry) PMID:21246661
- Pdgfa: (TS24, RNA in situ) PMID:9374392; (TS22, knock-in reporter) PMID:25166724; 1 more
- Pdgfb: (TS26, immunohistochemistry) PMID:18213577
- Pdgfc: (TS21, RNA in situ) PMID:10960785; (TS20, RNA in situ) PMID:10960785; 2 more
- Pdgfrb (platelet derived growth factor receptor, beta polypeptide): (TS26, immunohistochemistry) PMID:18213577
- Pdia6: (TS19, RNA in situ) PMID:12617806
- Pdpn (podoplanin): (TS22, immunohistochemistry) PMID:23341776; (TS24, immunohistochemistry) PMID:23341776; 13 more
- Perp: (TS19, RNA in situ) PMID:15556938
- Phf6: (TS24, immunohistochemistry) PMID:17698420; (TS23, RNA in situ) PMID:17698420
- Phpt1: (TS22, immunohistochemistry) PMID:19396692
- Piezo2: (TS27, immunohistochemistry) PMID:36574677
- Pitrm1: (TS21, RNA in situ) PMID:19877269
- Pitx2: (TS17, RNA in situ) PMID:9539779
- Pkd1: (TS20, RNA in situ) PMID:10213389; (TS26, RNA in situ) PMID:10213389
- Pknox2: (TS20, immunohistochemistry) PMID:12412021
- Plac1: (TS23, immunohistochemistry) PMID:24014101
- Plagl2: (TS15, RNA in situ) PMID:16193498; (TS17, RNA in situ) PMID:16193498
- Plet1: (TS24, RNA in situ) PMID:27914912; (TS22, RNA in situ) PMID:27914912; 1 more
- Plxna1: (TS23, RNA in situ) PMID:11442635; (TS22, RNA in situ) PMID:15661641
- Plxnb1: (TS22, RNA in situ) PMID:15661641
- Plxnb2: (TS22, RNA in situ) PMID:15661641
- Pomc: (TS25, RNA in situ) PMID:21050473; (TS24, immunohistochemistry) PMID:21050473; 3 more
- Ppp1ca (protein phosphatase 1 catalytic subunit alpha): (TS16, immunohistochemistry) PMID:15042703; (TS24, immunohistochemistry) PMID:15042703; 5 more
- Ppp3r1: (TS25, immunohistochemistry) PMID:15173172; (TS23, immunohistochemistry) PMID:15173172
- Prdm16: (TS20, RNA in situ) PMID:19853285
- Prdx6: (TS27, immunohistochemistry) PMID:16157679
- Prkca: (TS24, RNA in situ) PMID:15226823
- Prkci: (TS22, immunohistochemistry) PMID:23466739
- Prkcz: (TS22, immunohistochemistry) PMID:23466739
- Prom1: (TS20, immunohistochemistry) PMID:9356465
- Psen1: (TS24, immunohistochemistry) PMID:21195117; (TS26, immunohistochemistry) PMID:21195117; 1 more
- Ptch1: (TS19, RNA in situ) PMID:9006067
- Pten: (TS25, RNA in situ) PMID:10381580
- Pthlh: (TS20, RNA in situ) PMID:8840192
- Ptk7: (TS21, RNA in situ) PMID:20704721
- Ptn: (TS22, immunohistochemistry) PMID:7867507
- Ptp4a1: (TS21, RNA in situ) PMID:10194868; (TS20, RNA in situ) PMID:10194868; 2 more
- Ptpn13: (TS24, RNA in situ) PMID:8749712
- Ptpn23: (TS20, knock-in reporter) PMID:19378249; (TS24, knock-in reporter) PMID:19378249
- Pygo2: (TS26, immunohistochemistry) PMID:17458864
- Qsox1 (quiescin Q6 sulfhydryl oxidase 1): (TS27, immunohistochemistry) PMID:18034316
- Rarb: (TS17, RNA in situ) PMID:10842077
- Rbm5 (RNA binding motif protein 5): (TS28, immunohistochemistry) PMID:29176597
- Ret (ret proto-oncogene): (TS20, RNA in situ) PMID:28705898
- Rgs3: (TS28, RT-PCR) PMID:12036301
- Rnf43: (TS22, RNA in situ) PMID:29769720
- Robo1: (TS24, immunohistochemistry) PMID:12609596; (TS20, immunohistochemistry) PMID:12609596; 3 more
- Robo2: (TS20, immunohistochemistry) PMID:12609596; (TS22, immunohistochemistry) PMID:12609596; 2 more
- Ror1: (TS21, RNA in situ) PMID:11429290
- Ror2: (TS22, immunohistochemistry) PMID:19785987; (TS21, RNA in situ) PMID:11429290; 1 more
- Rsph14: (TS22, RNA in situ) PMID:27914912; (TS26, RNA in situ) PMID:27914912; 1 more
- Rsph4a: (TS24, RNA in situ) PMID:27914912; (TS22, RNA in situ) PMID:27914912; 1 more
- Runx1: (TS24, immunohistochemistry) PMID:11731260; (TS20, knock-in reporter) PMID:23532528
- Saa3: (TS19, RNA in situ) PMID:15556938
- Saxo2: (TS24, RNA in situ) PMID:27914912; (TS26, RNA in situ) PMID:27914912; 1 more
- Scgb1a1: (TS26, RNA in situ) PMID:11959831; (TS26, RNA in situ) PMID:11429286; 22 more
- Scgb3a2: (TS28, RNA in situ) PMID:12406855
- Scrib: (TS21, RNA in situ) PMID:12499390
- Scrt1: (TS25, RNA in situ) PMID:11274425
- Sdc1: (TS21, immunohistochemistry) PMID:8187643; (TS22, immunohistochemistry) PMID:7867507
- Sec61g: (TS19, RNA in situ) PMID:12617806
- Selenop: (TS22, RNA in situ) PMID:18956332; (TS24, RNA in situ) PMID:18956332; 4 more
- Sema3a: (TS25, RNA in situ) PMID:11442635; (TS20, immunohistochemistry) PMID:11025205
- Sema3f: (TS21, RNA in situ) PMID:11442635; (TS23, RNA in situ) PMID:11442635; 1 more
- Sema6a: (TS20, RNA in situ) PMID:28705898
- Serpina5: (TS20, RNA in situ) PMID:20229239; (TS19, RNA in situ) PMID:20229239; 2 more
- Sfrp1 (secreted frizzled-related protein 1): (TS20, immunohistochemistry) PMID:11731265; (TS22, immunohistochemistry) PMID:11731265; 2 more
- Sfrp2: (TS20, RNA in situ) PMID:11731265; (TS22, immunohistochemistry) PMID:11731265; 1 more
- Sfrp4: (TS23, RNA in situ) PMID:11731265; (TS20, RNA in situ) PMID:11731265; 1 more
- Sfta3: (TS26, knock-in reporter) PMID:28546511; (TS28, RNA in situ) PMID:24939938; 7 more
- Sftpa1: (TS25, immunohistochemistry) PMID:8609367; (TS24, immunohistochemistry) PMID:8609367; 8 more
- Sftpb: (TS28, immunohistochemistry) PMID:16214823; (TS24, immunohistochemistry) PMID:12799072; 9 more
- Sftpc: (TS27, RNA in situ) PMID:9006067; (TS25, immunohistochemistry) PMID:24939938; 43 more
- Sftpd: (TS25, immunohistochemistry) PMID:21408140; (TS26, immunohistochemistry) PMID:11850179
- Sgk1: (TS22, RNA in situ) PMID:11335130
- Sgpl1: (TS23, immunohistochemistry) PMID:23041657; (TS20, immunohistochemistry) PMID:23041657
- Shc4: (TS23, immunohistochemistry) PMID:21117147; (TS22, immunohistochemistry) PMID:21117147; 1 more
- Shh: (TS23, RNA in situ) PMID:9006067; (TS23, RNA in situ) PMID:10208743; 25 more
- Shroom2: (TS28, immunohistochemistry) PMID:17666436
- Slc12a2: (TS24, RNA in situ) PMID:16814616
- Slit2: (TS26, immunohistochemistry) PMID:12609596; (TS20, immunohistochemistry) PMID:12609596; 2 more
- Slit3: (TS22, immunohistochemistry) PMID:12609596
- Slu7 (SLU7 splicing factor homolog (S. cerevisiae)): (TS20, RNA in situ) PMID:17804646
- Smad1: (TS28, immunohistochemistry) PMID:17823941
- Smad2: (TS28, immunohistochemistry) PMID:18095342
- Smad3: (TS28, immunohistochemistry) PMID:18095342; (TS20, RNA in situ) PMID:11231077
- Smad4: (TS28, immunohistochemistry) PMID:17823941
- Smad5 (SMAD family member 5): (TS28, immunohistochemistry) PMID:17823941
- Smad9: (TS28, immunohistochemistry) PMID:17823941
- Smn1: (TS20, RNA in situ) PMID:19642194; (TS22, RNA in situ) PMID:19642194; 2 more
- Smurf1: (TS22, immunohistochemistry) PMID:14711801
- Snhg5: (TS28, RNA in situ) PMID:24939938; (TS24, RNA in situ) PMID:24939938; 2 more
- Snrk: (TS25, immunohistochemistry) PMID:25505152
- Sntn: (TS24, RNA in situ) PMID:27914912; (TS22, RNA in situ) PMID:27914912; 1 more
- Sod1: (TS24, immunohistochemistry) PMID:18716442; (TS22, immunohistochemistry) PMID:18716442; 4 more
- Sod3: (TS24, RNA in situ) PMID:21156216; (TS26, RNA in situ) PMID:21156216; 4 more
- Sorcs2: (TS19, RNA in situ) PMID:11165493; (TS22, RNA in situ) PMID:11165493; 1 more
- Sox11: (TS22, RNA in situ) PMID:18403418
- Sox12: (TS22, RNA in situ) PMID:18403418
- Sox2: (TS28, immunohistochemistry) PMID:23341776; (TS19, immunohistochemistry) PMID:29432416; 9 more
- Sox4: (TS22, RNA in situ) PMID:18403418
- Sox8: (TS20, RNA in situ) PMID:28705898
- Sox9 (SRY (sex determining region Y)-box 9): (TS28, immunohistochemistry) PMID:23341776; (TS21, immunohistochemistry) PMID:24970044; 13 more
- Sp1: (TS26, immunohistochemistry) PMID:23558680; (TS21, immunohistochemistry) PMID:24627491; 3 more
- Sp3: (TS26, immunohistochemistry) PMID:23558680; (TS21, immunohistochemistry) PMID:23558680; 2 more
- Sp4: (TS21, RNA in situ) PMID:8660867
- Spaca9: (TS22, RNA in situ) PMID:27914912; (TS24, RNA in situ) PMID:27914912; 1 more
- Spag17: (TS26, RNA in situ) PMID:27914912; (TS24, RNA in situ) PMID:27914912; 1 more
- Spry1: (TS20, RNA in situ) PMID:11731251; (TS22, RNA in situ) PMID:11731251
- Spry2: (TS22, RNA in situ) PMID:11287183; (TS22, RNA in situ) PMID:11731251; 5 more
- Spry4: (TS22, RNA in situ) PMID:11731251; (TS20, RNA in situ) PMID:11731251
- Stab1: (TS28, RNA in situ) PMID:15907457
- Stk11: (TS25, RNA in situ) PMID:10381580
- Stk33: (TS28, immunohistochemistry) PMID:16176263
- Stmn1 (stathmin 1): (TS20, RNA in situ) PMID:28705898
- Stxbp2: (TS25, RNA in situ) PMID:8774707
- Tab3: (TS19, RNA in situ) PMID:15328023
- Tacc1: (TS21, immunohistochemistry) PMID:16496324
- Tacstd2: (TS19, RNA in situ) PMID:15556938
- Tbx1: (TS23, RNA in situ) PMID:11412027; (TS20, RNA in situ) PMID:8853987
- Tbx22 (T-box 22): (TS25, RNA in situ) PMID:12374769
- Tcf7: (TS25, RNA in situ) PMID:11731265; (TS23, RNA in situ) PMID:11731265; 8 more
- Tcf7l1: (TS17, RNA in situ) PMID:11731265; (TS25, immunohistochemistry) PMID:11731265; 8 more
- Tcf7l2: (TS17, immunohistochemistry) PMID:11731265; (TS22, RNA in situ) PMID:11731265; 5 more
- Tgfb1: (TS23, immunohistochemistry) PMID:2209468; (TS23, immunohistochemistry) PMID:9724050; 8 more
- Tgfb2: (TS19, RNA in situ) PMID:11677049; (TS17, RNA in situ) PMID:1373953; 1 more
- Tgfb3: (TS21, RNA in situ) PMID:11677049
- Tgfbr1: (TS22, immunohistochemistry) PMID:7641785; (TS22, immunohistochemistry) PMID:9879710; 4 more
- Tgfbr2: (TS23, immunohistochemistry) PMID:9879710; (TS21, immunohistochemistry) PMID:9879710; 5 more
- Tgif2: (TS23, RNA in situ) PMID:15749073
- Tgm2: (TS24, immunohistochemistry) PMID:31107524
- Tgtp1: (TS19, RNA in situ) PMID:15556938
- Thbd: (TS19, immunohistochemistry) PMID:8937744; (TS17, immunohistochemistry) PMID:2162790; 1 more
- Thbs1: (TS19, RNA in situ) PMID:12617806; (TS22, RNA in situ) PMID:8400410
- Timeless: (TS18, immunohistochemistry) PMID:12950082; (TS27, immunohistochemistry) PMID:12950082; 4 more
- Timp3: (TS19, RNA in situ) PMID:15556938
- Tjp1: (TS21, immunohistochemistry) PMID:12799182; (TS22, immunohistochemistry) PMID:23466739
- Tle3: (TS20, RNA in situ) PMID:8989517
- Tle4 (transducin-like enhancer of split 4): (TS22, RNA in situ) PMID:8892234
- Tlr4: (TS26, immunohistochemistry) PMID:40118055; (TS25, immunohistochemistry) PMID:40118055
- Tmem116: (TS27, immunohistochemistry) PMID:34789718; (TS28, immunohistochemistry) PMID:34789718
- Tmem123: (TS19, RNA in situ) PMID:15556938
- Tmem212: (TS24, RNA in situ) PMID:27914912; (TS26, RNA in situ) PMID:27914912; 1 more
- Tmem59l: (TS20, RNA in situ) PMID:32017326; (TS20, RNA in situ) PMID:28705898; 1 more
- Tnf: (TS23, immunohistochemistry) PMID:7873786; (TS22, immunohistochemistry) PMID:7873786
- Tnfrsf1a: (TS21, immunohistochemistry) PMID:7873786; (TS22, immunohistochemistry) PMID:7873786
- Tpbg: (TS21, immunohistochemistry) PMID:15977177
- Tppp3: (TS22, RNA in situ) PMID:27914912; (TS26, RNA in situ) PMID:27914912; 1 more
- Trim59: (TS22, immunohistochemistry) PMID:23048060
- Trmt112: (TS21, RNA in situ) PMID:22685353
- Trp63: (TS28, immunohistochemistry) PMID:34789718; (TS26, immunohistochemistry) PMID:25912685
- Trpv4: (TS26, immunohistochemistry) PMID:26006045
- Tspan8: (TS22, RNA in situ) PMID:15556938; (TS19, RNA in situ) PMID:15556938
- Tspyl2: (TS24, immunohistochemistry) PMID:12619135
- Tuba4a: (TS24, immunohistochemistry) PMID:31242448
- Tubb4a: (TS22, immunohistochemistry) PMID:23341776; (TS25, immunohistochemistry) PMID:10423398; 8 more
- Tubb4b (tubulin, beta 4B class IVB): (TS27, immunohistochemistry) PMID:10423398; (TS23, immunohistochemistry) PMID:10423398; 3 more
- Tubg1: (TS25, immunohistochemistry) PMID:32317081
- Tubg2: (TS25, immunohistochemistry) PMID:32317081
- Twsg1: (TS21, immunohistochemistry) PMID:16905550
- Ubap2l: (TS26, immunohistochemistry) PMID:28754713
- Uchl1 (ubiquitin carboxy-terminal hydrolase L1): (TS28, immunohistochemistry) PMID:28546511; (TS28, immunohistochemistry) PMID:34789718
- Uhrf1: (TS20, RNA in situ) PMID:28705898
- Unc5b (unc-5 netrin receptor B): (TS20, immunohistochemistry) PMID:12799072; (TS22, immunohistochemistry) PMID:12799072; 2 more
- Ung (uracil DNA glycosylase): (TS20, RNA in situ) PMID:28705898
- Upk3a: (TS22, RNA in situ) PMID:25389758
- Ush1c (USH1 protein network component harmonin): (TS25, immunohistochemistry) PMID:15461667
- Usp2: (TS24, immunohistochemistry) PMID:14686789
- Usp9x: (TS22, RNA in situ) PMID:9178254
- Vangl2: (TS22, RNA in situ) PMID:12499390
- Vcan: (TS21, immunohistochemistry) PMID:26385570; (TS19, immunohistochemistry) PMID:26385570; 1 more
- Vegfa: (TS26, immunohistochemistry) PMID:10813585; (TS20, RNA in situ) PMID:11943666; 10 more
- Vldlr: (TS20, RNA in situ) PMID:28705898
- Vnn1: (TS19, RNA in situ) PMID:15556938
- Wls: (TS22, immunohistochemistry) PMID:20549736; (TS22, RNA in situ) PMID:20549736
- Wnt11: (TS24, RNA in situ) PMID:11914369; (TS20, RNA in situ) PMID:11914369; 1 more
- Wnt7b: (TS20, RNA in situ) PMID:21750028; (TS20, RNA in situ) PMID:11914369; 3 more
- Wtip: (TS22, immunohistochemistry) PMID:19785987
- Yap1: (TS26, immunohistochemistry) PMID:21195117; (TS24, immunohistochemistry) PMID:21195117; 1 more
- Ywhae: (TS19, RNA in situ) PMID:7750640; (TS20, RNA in situ) PMID:7750640
- Zap70: (TS23, RNA in situ) PMID:7553892
- Zdhhc6: (TS19, RNA in situ) PMID:15328023
- Zfp24: (TS20, RNA in situ) PMID:18096443; (TS21, RNA in situ) PMID:18096443
- Zfp260: (TS28, immunohistochemistry) PMID:16166646
- Zfp422: (TS21, immunohistochemistry) PMID:12952191; (TS22, immunohistochemistry) PMID:12952191; 2 more
- Zfp474: (TS22, RNA in situ) PMID:27914912; (TS24, RNA in situ) PMID:27914912; 1 more
- Zmynd10: (TS26, RNA in situ) PMID:27914912; (TS24, RNA in situ) PMID:27914912; 1 more
- Znrf3: (TS22, RNA in situ) PMID:29769720

Further genes annotated to more specific terms (128):
Pde2a, Notch2, Kat2b, Ugt2b34, Ascl1, Tcea1, Scpep1, Celsr2, Cxcr4, Ccn2, Gabrp, Adgre5, Serpinb2, Trim37, Fosb, Rras2, Lmo1, Lmo4, Mc1r, Ksr1, Cyp26a1, Med1, Hnf1b, Nt5c3, Fbxo11,
Dpysl2, Uri1, Thbs3, Foxd4, Polk, Vwa2, Smarca5, Notch1, Osmr, Esrrg, Popdc1, Tfap2c, Sfi1, Ifitm1, Tff3, Ppm1g, Klf5, Mir130a, Hspa5, Kcnj13, Fermt1, Mapkapk2, Sbds, Cep164, Sema3c,
Gsk3b, Reg3g, Bmp6, Lepr, Cela1, Tmprss2, Foxh1, Lrrk2, E2f1, Gas1, Adamts15, Pak1, Pecam1, Mir221, Dlk1, Jag2, Ndrg2, Cyp2f2, Adamts5, Ppm1f, Pgk1, Irf6, Fus, Tdg, Retnla,
Dspp, Npas1, Lmbr1l, Ahr, Foxn4, Fam124b, Foxm1, Adgrf5, Flcn, Wdr35, Ash2l, Nrp2, Cav1, Grk5, Scgb3a1, Bicc1, Ncoa4, Zfp746, Nid1, Fut4, Tnfrsf19, Lats2, Myb, Hmgn2, Atxn7,
Nab1, Nhs, Cfap161, Bpifa1, Ism1, Hmga1, Jag1, Hsp90b1, Myot, Tcea2, Brk1, Brd7, Nkx1-2, Cav2, Pou2f1, Gabbr1, Lamc2, Zfhx3, Sod2, Cebpd, Mnx1, Clu, Satb1, Nbn, Tead3,
Scx, E2f4, Ccn5
